# mir-1

Organism: Gallus gallus
Source: miEAA, miRBase Family precursor

microRNAs (4):
gga-mir-1a-1, gga-mir-1a-2, gga-mir-1b, gga-mir-206
